Organism: Danio rerio
Source: Gene Ontology annotations
Aspect: molecular function
Further genes annotated only to more specific terms: 1873
Evidence codes: IEA electronic annotation

Genes annotated directly (1):
- adap2 (ArfGAP with dual PH domains 2): enables, IEA

GO term: anion binding
Binding to an anion, a charged atom or group of atoms with a net negative charge.
Identifier: GO:0043168
Parent terms: is a ion binding
Child terms with annotated genes: inositol hexakisphosphate binding (2); phosphatidylserine binding (5); CTP binding (1); ATP binding (1253); GTP binding (295); phosphatidylinositol-3,4,5-trisphosphate binding (7); FMN binding (9); phosphatidylinositol-5-phosphate binding (4); AMP binding (5); GDP binding (6); pyridoxal phosphate binding (36); cAMP binding (7); cGMP binding (6); thiamine pyrophosphate binding (6); phosphopantetheine binding (1); carboxylic acid binding (72); dGTP binding (1); phosphatidylinositol binding (76); cyclic-di-GMP binding (1); glutathione binding (1); ADP binding (4); 3'-phosphoadenosine 5'-phosphosulfate binding (1); flavin adenine dinucleotide binding (48); 2',3'-cyclic GMP-AMP binding (1); fructose-6-phosphate binding (1); phosphatidylinositol-4-phosphate binding (7); phosphatidic acid binding (4); NADPH binding (1); NAD+ binding (9); inositol 1,4,5 trisphosphate binding (9); ADP-D-ribose binding (1); coenzyme A binding (1); acyl-CoA binding (6); phosphatidylglycerol binding (4); ceramide 1-phosphate binding (6); riboflavin binding (1); phosphatidylinositol bisphosphate binding (27)
